Disease: Epstein-Barr virus infectious disease
Species: Xenopus tropicalis
Database: Alliance of Genome Resources disease annotations
Description: A viral infectious disease that has material basis in Human gammaherpesvirus 4 (Lymphocryptovirus humangamma4).
Identifier: DOID:2938
Synonyms: EBV Infection; EBV Infections; Epstein-Barr virus infection; Epstein-Barr Virus Infections; Human Herpes Virus 4 Infections; Human Herpesvirus 4 Infections
Parent terms: is a Herpesviridae Infections; is a Tumor Virus Infections
Child terms with annotated genes: X-linked immunodeficiency with magnesium defect, Epstein-Barr virus infection, and neoplasia (1); infectious mononucleosis (7); Burkitt lymphoma (6)
Evidence codes: IEA electronic annotation

Associated genes (9):
- foxp3 (forkhead box P3): marker via orthology, IEA based on FOXP3 (Hsa)
- itgb2 (integrin subunit beta 2): marker via orthology, IEA based on ITGB2 (Hsa)
- mhc2-dab (major histocompatibility complex, class II, DA beta): implicated via orthology, IEA based on HLA-DPB1 (Hsa)
- tp73 (tumor protein p73): implicated via orthology, IEA based on TP73 (Hsa)
- aicda (activation-induced cytidine deaminase): marker via orthology, IEA based on AICDA (Hsa)
- fgfr2 (fibroblast growth factor receptor 2): implicated via orthology, IEA based on FGFR2 (Hsa)
- dmbt1l (deleted in malignant brain tumors 1 protein like): marker via orthology, IEA based on CD163 (Hsa)
- cd68 (CD68 molecule): marker via orthology, IEA based on CD68 (Hsa)
- pten (phosphatase and tensin homolog): implicated via orthology, IEA based on PTEN (Hsa)

Further genes annotated to more specific terms (12):
bcl2l2, btk, calr, cd40, cd79b, fas, faslg, gstm1, gstt1, magt1, myc, sod2
